Organism: Mus musculus
Source: CellMarker 2.0
Tissue: Breast
Condition: PyMT tumor

Marker genes (10):
- Adamts4 (ADAM metallopeptidase with thrombospondin type 1 motif 4): experiment (PMID 33852842)
- Col4a1 (collagen, type IV, alpha 1): experiment (PMID 33852842)
- Lamb1 (laminin B1): experiment (PMID 33852842)
- Col4a2 (collagen, type IV, alpha 2): experiment (PMID 33852842)
- Sparc (secreted acidic cysteine rich glycoprotein): experiment (PMID 33852842)
- Tcf4 (transcription factor 4): experiment (PMID 33852842)
- Col5a2 (collagen, type V, alpha 2): experiment (PMID 33852842)
- Vim (vimentin): experiment (PMID 33852842)
- Igfbp7 (insulin-like growth factor binding protein 7): experiment (PMID 33852842)
- Fstl1 (follistatin-like 1): experiment (PMID 33852842)

Cell type: Stromal cell, Breast, PyMT tumor
Cell Ontology: CL:0000499
Papers: Single-cell transcriptomics reveals involution mimicry during the specification of the basal breast cancer subtype. Cell reports 2021 (PMID 33852842)
